# lumenal side of endoplasmic reticulum membrane

Organism: Candida dubliniensis CD36
Source: Gene Ontology annotations
Aspect: cellular component
Evidence codes: IEA electronic annotation

The leaflet of the endoplasmic reticulum membrane that faces the lumen, including any protein embedded in, attached to, or peripherally associated with it.

Genes annotated directly (1):
- CWH41 (Cwh41p): located in, IEA

Identifier: GO:0098553
Parent terms: is a lumenal side of membrane; part of endoplasmic reticulum membrane
